Organism: Xenopus tropicalis
Source: Gene Ontology annotations
Aspect: biological process
Evidence codes: IBA biological aspect of ancestor

Genes annotated directly (3):
- exosc7 (exosome component 7): involved in, IBA
- exosc8 (exosome component 8): involved in, IBA
- exosc9 (exosome component 9): involved in, IBA

GO term: U1 snRNA 3'-end processing
Any process involved in forming the mature 3' end of a U1 snRNA molecule.
Identifier: GO:0034473
Synonyms: U1 snRNA 3' end processing
Parent terms: is a snRNA 3'-end processing
